# CPEB1 (cytoplasmic polyadenylation element binding protein 1)

Organism: Homo sapiens
Source: ChEA3 tissue library, breast
Content: genes co-expressed with the factor in samples of this tissue

Co-expressed genes (300):
PDZD7, SLC17A8, RP11-154D6.2, RP11-162O12.1, RP11-182E14.1, KIAA0586, LL22NC03-48A11.14, RP11-26C10.1, CTC-425K20.1, RP11-192B18.1, AARS1P1, KY, AC092610.12, RESP18, AC005255.5, B3GNT6, KRTAP9-7, AC008746.10, SLC2A4, CTD-2533K21.2, RP11-560A7.1, RP11-166N6.1, OR4C3, OR6K6, RPL36AP39,
RP11-211N8.6, LL22NC03-22A12.9, RP11-541H12.1, MTND6P19, RP11-815I9.3, RP1-48J14.1, OR10AH1P, DUX4L37, KRT8P27, CCT8L2, RP11-452D2.1, ST13P11, HAUS8P1, CLVS1, RP11-314N2.2, AC068042.1, DUX4L26, DUX4L17, CTD-3187F8.12, TRPC7, MTCYBP19, UNC93B8, STK25P1, CEACAM21, ATP5PBP6,
RP11-174E22.2, RP11-81A22.5, NT5C1A, GU182352.1, AC009892.2, SLC25A3P1, CICP5, RP11-486E2.1, FDPSP8, RP11-339B21.8, SOCS2P1, FER1L5, ATG14, ST7L, BECN2, NANOGP7, IGLVIVOR22-2, CT47A6, AC005034.2, MGC2752, TRIM7, ST6GALNAC6, RP11-196G18.1, RP11-552O4.2, PLEKHG5,
CCER1, GS1-466O4.3, WIZP1, RCC2P8, USP49, CMB9-22P13.1, RP11-66N11.6, SDCBP2P1, KRTAP6-1, DLGAP3, RP11-12P19.2, H2BW2, SPAG11A, RP13-254B10.1, RP11-312J18.7, PRSS46P, ANK3, OR3A3, PVALEF, SOAT2, UGT1A13P, DUX4L27, OR6Q1, FGF8, RGS8,
FKBP4P2, CICP26, HMGN2P28, TMED10P2, RP11-24B13.2, GAS2L1, JAKMIP2, HMGN1P32, RPL23AP14, CABP2, BEND5, AC027612.1, ELOCP24, RP11-591L14.1, RP11-235P11.1, OR4C45, NOP56P2, PRDX2P1, RP13-177J6.3, AMMECR1LP1, CTC-339O9.2, IZUMO4, EXOSC4, CCT8L1P, CA10,
RP11-231I13.2, Z97634.3, RP1-102E24.6, RP11-188C12.2, RP11-270M14.1, REN, ACE3P, CLCNKB, SLC60A2P1, LIN28AP2, OR51F1, AXIN1, COX15, RP11-106M3.2, OR4A15, GNB1L, BOLL, KRT18P50, NTNG1, RBM22P5, CIMAP1D, RP11-342F21.1, RP11-820I16.2, UNC93B2, TRPC3,
HLA-DQB3, AC016700.4, RP11-315D16.2, CEACAM16, CATIP, RP11-147K6.1, RP11-335L23.2, SLC31A1P1, ZNF362, SLC22A13, RP11-694O4.1, RP11-322N21.2, RP11-568G11.5, ADRB3, OR52H1, ECM1P1, EEF1A1P31, RP1-52J10.9, SYN2, IGLV2-28, RP11-281P11.1, PSMC1P3, AC008694.3, ZBTB8A, AC139143.2,
PSMC1P6, SLC25A6P5, ASB15, THRA, WIPF3, MLLT3, DUX4L35, ASPG, RPS4XP1, EFCAB14P1, WBP1LP7, FOXP1, PPP2R3B, NEGR1, PDCD6IPP2, GTF2H5, KRI1, GXYLT1P4, RNF168, CCIN, CCNI2, GS1-124K5.9, PLA2G5, HINT2P1, TMEM198,
OR3A2, CTD-3051L14.14, NALF2, TEX22, CLDN17, RP11-291C6.1, LMOD3, RP11-718M20.5, OR6B1, RP11-93O17.2, RSBN1, RP11-872D17.8, RP11-76N22.1, CEP43, TTC28, BTBD7P1, MYLK2, AC093724.2, YPEL5P1, PPARA, RP11-481L19.2, SCTR, EYA1, EXOC7P1, KRT8P42,
RFX4, FGFR3P1, OR11I1P, C1QL1P1, GSTO3P, AC013470.8, VSTM5, C5orf63, SLC4A3, BICD1P1, ATP6V0CP1, RP11-501H19.2, MAF1, ME2, KB-1517D11.2, PPIAP13, NR6A1, CADPS, OR13E1P, RP5-928E24.4, MKRN2OS, RP11-953B20.2, ABHD17AP8, PCDHGA10, CCDC200,
KRT78, SIX3, AC091813.2, MYL6BP1, RP11-626I20.1, RP11-46A10.6, RP11-356M20.2, RP11-753C18.8, SHOX, GTF2IP13, RP5-994D16.11, USP17L4, RNF222, EML6, GNL2P1, RP11-692E14.1, RP11-478C6.1, FGF12, RP3-431P23.2, MBOAT4, VTI1BP1, PLCE1, FAM166AP4, WI2-2118C23.2, ACVR2A,
GALR2, GPM6A, PHKG1, RP11-80F22.8, OR4C10P, SCYL3, UBE2W, CH507-254M2.5, SLC24A2, ADGRA1, RP11-179A10.2, OR7E46P, HTR3A, RBM22P2, SLC10A2, AC008268.2, RP11-1081L13.5, LINC03041, CRB1, TRIM51FP, ZNF26, ULK4P2, RPL7L1P11, NTF3, ZSCAN5C
